Organism: Mus musculus
Source: MSigDB 2026.2.Mm, GO biological process

Members (45):
Hlx, Irf1, Ccr7, Socs1, Ripk2, Gpr65, Anxa1, Cd81, Ccr2, Gimap3, Rara, Il23a, Il18, Mir326, Xcl1, Prkcz, Klhl25, Gimap5, Cd83, Il2rg, Cd55b, Nfkbid, Sash3, Socs5, Il6,
Nckap1l, Nlrp3, Ap3b1, Nfkbiz, Brd2, Foxp3, Ep300, Brd4, Cd55, Il4ra, Opa1, Shb, Ccl19, Prkcq, Malt1, Tgfbr2, Cd160, Irgm1, Zbtb7b, Tnfsf4

Set: GOBP_POSITIVE_REGULATION_OF_CD4_POSITIVE_ALPHA_BETA_T_CELL_ACTIVATION
positive regulation of CD4-positive, alpha-beta T cell activation
Exact source: GO:2000516
